Organism: Homo sapiens
Source: Biocyc, Enrichment Map gene sets

Genes (2):
ALDH4A1, PRODH

Pathway: L-proline degradation
Identifier: PROUT-PWY
